Scrt2 (scratch family zinc finger 2)
Mus musculus, DoRothEA, low-confidence levels D and E

Confidence scale: A (highest, curated) to E (lowest, predicted from motifs or co-expression)

Confidence E, positive mode of regulation (402):
4921524J17Rik, Abca13, Abhd15, Ackr2, Acsl6, Adgrb3, Adgrv1, Agap3, Aif1l, Alk, Ambp, Ambra1, Ampd2, Ankle2, Arg2, Arhgap25, Arid1a, Arid4a, Arl4a, Asic2, Asprv1, Atf7ip2, Atp6v0e2, Atp6v1c2, Aup1,
Axdnd1, Bbox1, Bbs4, Bbs5, Bbx, BC053393, Bcar1, Bcl2l2, Bdnf, Blcap, Blmh, Bmx, Boll, Bpnt1, Brinp2, Brox, Bst2, C1galt1, C1ra, C1rb, Cacna1g, Cacnb3, Cadm1, Capzb, Ccbe1,
Ccdc107, Ccdc3, Ccdc42, Ccdc54, Ccdc90b, Ccnt2, Cct3, Cd5l, Cdh4, Cdipt, Cdk11b, Cdv3, Cebpzos, Cep162, Cerk, Cfap251, Cflar, Chat, Chchd3, Chrnb1, Cimap2, Ckap5, Clic5, Cmtm8, Cndp1,
Cndp2, Cnn3, Cnr2, Col18a1, Col25a1, Col28a1, Cox6a2, Cpeb1, Cplx2, Cpne1, Cpz, Crb2, Crem, Crtc2, Crybb3, Crybg2, Cst6, Ctnna2, Ctsb, Cybc1, Dazap2, Dcaf6, Ddit4l, Ddx5, Defb36,
Dll4, Dnaaf9, Dock6, Dpy19l2, Dr1, Dse, Dus2, Ebna1bp2, Ehf, Ehmt1, Eif2ak4, Eif4e3, Eml4, Enpp7, Entpd1, Epc2, Esm1, Esr1, Etl4, Exd2, Eya2, Fads3, Fam135a, Fam135b, Fam228a,
Fam98a, Fblim1, Fbxl12, Fbxl22, Fbxl7, Fbxw8, Fgf17, Fhl1, Fmo1, Foxo4, Frem2, Fxyd3, Fyco1, Gab3, Gabre, Galr1, Garnl3, Gltp, Gmds, Gnal, Gng10, Gpx8, Gramd2b, Gramd4, Greb1,
Greb1l, Grhl3, Grm7, Gzmm, Havcr1, Hdac9, Hepacam2, Herc2, Hfe, Higd1a, Hk1, Hnf1b, Hp1bp3, Hrct1, Hs6st3, Hsh2d, Hyi, Igfbp2, Ilk, Ipo11, Irf2bpl, Itfg1, Itih3, Itsn2, Izumo1,
Jarid2, Jph4, Jsrp1, Kalrn, Kcna4, Kcnn2, Kdm2a, Kdm4c, Kdm5d, Kif13a, Kif18b, Klc1, Klhl41, Klhl6, Krt10, Krt18, Krt8, Krt80, Krtap4-16, Krtap4-7, Krtap5-2, L3mbtl1, Lax1, Lck, Lcn10,
Lcn2, Lig1, Lima1, Limch1, Lipg, Lmo3, Lmx1a, Lypd5, Maged1, Mau2, Mb, Mcam, Mccc2, Med23, Metap1, Mettl16, Mgst1, Mia2, Mical3, Mlip, Mllt6, Mms19, Mpc2, Mrc2, Msi2,
Mta1, Mta3, Mturn, Mtus1, Muc15, Myl4, N4bp2l2, Nans, Napb, Nbeal2, Net1, Neurl1a, Nfatc2, Nhs, Nisch, Nlrc5, Nlrp5, Nmnat3, Nod2, Nono, Npas3, Npdc1, Nphp1, Nr4a2, Nup210l,
Ogdh, Opalin, Or4f15, Or5h17, Or5h18, Or5h19, Or5h22, Or5h23, Or5h25, Or5h26, Or9i1, Or9i14, Or9i1b, Ormdl3, Osbpl10, Oser1, Ovol1, Pabpc1l, Pabpn1, Parp1, Parvg, Pcdhb1, Pde11a, Pde4d, Pde4dip,
Peli3, Pfkp, Pgap3, Pgm3, Phtf2, Pigg, Pkhd1l1, Pkm, Pknox1, Pla2g4b, Plekha4, Plekhb1, Plxnd1, Pmpca, Pnma5, Pnma8a, Polr2l, Ppfia1, Ppp2r5d, Prop1, Psmb5, Ptpn23, Ptprb, Pum2, Pycr1,
Rab9, Rabgap1, Rabgap1l, Rabggta, Rbm47, Rdm1, Ren1, Rhbdd2, Rps6ka1, Rps6kc1, Rsrp1, Rtn4ip1, Runx1t1, Rxra, Sacs, Scaf11, Scn7a, Sec24d, Sema3e, Serpina12, Sf3b5, Sgsh, Slc14a1, Slc27a5, Slc38a8,
Slc5a12, Snca, Snupn, Snx17, Sox30, Sp1, Spag11b, Sparc, Spdya, Spink1, Sptlc3, Srp9, St3gal4, St6galnac6, Stambpl1, Stx11, Stx17, Stxbp3, Sugp1, Syne1, Syngr3, Syt17, Syt9, Sytl4, Tas2r137,
Tbl1x, Tcfl5, Tdg, Tex2, Tia1, Timd2, Tinagl1, Tjp1, Tjp2, Tle5, Tlk1, Tmem100, Tmem102, Tmem235, Tmem266, Tmem50a, Tmem62, Tnfaip3, Tnn, Tpra1, Traf1, Traf3ip3, Trappc9, Tril, Trpv6,
Tsacc, Tsnaxip1, Tspan4, Tysnd1, Uchl1, Ucn3, Ucp2, Usp19, Usp45, Usp53, Utrn, Vipr1, Wnt5a, Wscd1, Yars1, Zbtb20, Zbtb8a, Zbtb8b, Zfand6, Zfat, Zfp457, Zfp595, Zfp738, Zfp78, Zfp953,
Zfx, Zic4
